Interferon gamma receptor 1 deficiency
Homo sapiens, Enrichr library Rare Diseases AutoRIF ARCHS4 Predictions

Set type: genes associated with a disease
Resource: https://amp.pharm.mssm.edu/geneshot/

Genes (200):
ACSL1, ADA2, ADAM8, ADCY7, ADGRE2, ADGRE5, ADORA2A, AKNA, AMPD3, AOAH, AP5B1, APOBR, APOL3, AQP9, ARAP1, ARHGAP27, ARHGAP30, ARHGAP4, ARHGAP45, ARRB2, BCL3, C3AR1, C5AR1, CASP5, CCR1,
CCR5, CCRL2, CD274, CD4, CD40, CD53, CD68, CEBPB, CMPK2, CORO1A, CSF2RB, CSK, CTSS, CTSZ, CYBA, CYTH1, CYTH4, DHX58, DOCK2, EFHD2, EHBP1L1, EHD1, ELF4, ELL, EMILIN2,
EPSTI1, FCER1G, FCGRT, FERMT3, FGR, FMNL1, GBP1, GBP2, GMIP, GNAI2, GPR132, GPR84, GPSM3, GRAMD1A, GRN, HCK, HCLS1, HELZ2, HLA-A, HLA-B, HLA-DRB1, HLA-E, ICAM1, IFI30, IFI35,
IFIT3, IFNGR2, IL10RA, IL17RA, IL1RN, IL4R, IL6R, IRF1, IRF5, IRF7, IRF9, ISG20, ITGAX, LAPTM5, LCP1, LCP2, LGALS9, LILRA6, LILRB1, LILRB2, LILRB3, LILRB4, LITAF, LRRC25, LSP1,
LYN, MAN2B1, MAPKAPK2, MGAT1, MOB3C, MPEG1, MSC, MX2, MYO1F, MYO1G, MYO9B, NADK, NCF1, NCF1B, NCF1C, NCF2, NCKAP1L, NFKB1, NFKB2, NFKBIE, NINJ1, NLRC5, NOD2, NPL, OAS1,
OAS2, OASL, OGFR, OSCAR, PARP10, PARP12, PARP14, PFKFB3, PIK3AP1, PIK3CD, PIK3R5, PILRA, PIM3, PLAUR, PLCB2, PLEKHO1, PLEKHO2, PPM1M, PPP1R18, PRKCD, PTAFR, PTPN6, RAPGEF1, RASSF5, RELB,
RHOG, RIN3, RNF19B, RPS6KA1, RUNX3, SBNO2, SECTM1, SH3BP1, SIGLEC1, SIGLEC9, SIRPA, SLAMF1, SLAMF7, SLC15A3, SLC2A6, SLC43A2, SMAP2, SOCS1, SPI1, SQOR, STAT5A, STAT6, STK40, STX11, STXBP2,
TAP1, TCIRG1, TGFB1, THEMIS2, TICAM1, TLR2, TLR8, TMEM127, TNFAIP2, TNFAIP8, TNFRSF14, TNFRSF1B, TNIP1, TOM1, TRAF1, TRIM25, TYMP, TYROBP, UNC93B1, VASP, VAV1, VSIR, WAS, WIPF1, ZC3H12A
